regulation of Golgi to plasma membrane protein transport
Canis lupus familiaris, Gene Ontology annotations

Any process that modulates the frequency, rate or extent of the transport of proteins from the Golgi to the plasma membrane.

Identifier: GO:0042996
Parent terms: is a regulation of protein transport; is a regulation of vesicle-mediated transport; is a regulation of protein localization to plasma membrane
Regulates: regulates Golgi to plasma membrane protein transport
Child terms with annotated genes: negative regulation of Golgi to plasma membrane protein transport (4); positive regulation of Golgi to plasma membrane protein transport (3)
Aspect: biological process
Evidence codes: IBA biological aspect of ancestor

Genes annotated directly (1):
- VAMP4 (vesicle associated membrane protein 4): involved in, IBA

Further genes annotated to more specific terms (6):
- CLN3 (CLN3 lysosomal/endosomal transmembrane protein, battenin)
- ANXA13 (annexin A13)
- CSK (C-terminal Src kinase)
- PKDCC (protein kinase domain containing, cytoplasmic)
- LYPLAL1 (lysophospholipase like 1)
- CNST (consortin, connexin sorting protein)
